# ZNF222 (zinc finger protein 222)

Organism: Homo sapiens
Source: ChEA3 tissue library, adipose
Content: genes co-expressed with the factor in samples of this tissue

Co-expressed genes (300):
NAE1, GTF3C6, ZBTB49, HSF2BP, TCFL5, PRPF4, SAAL1, LRRC23, ZNF622, LIPT2, ZHX1-C8orf76, KRABD1, MPHOSPH6, CHURC1-FNTB, ZNF223, PMF1-BGLAP, TMEM59, SNRPD2, DRP2, FSAF1, LIN9, PES1, CANX, MRPL47, CCDC47,
ZNF670, ZFP69, YWHABP2, S100A6, ZNF143, AC068533.7, ZNF30, DHX40P1, ELL3, MRPS22, CATSPER3, NHEJ1, MRPL17, SHLD1, PRRG2, SLC25A17, RRP36, CCNB1IP1, RIBC1, NSMCE1, LENG1, NT5C3AP1, ZMAT2, PPIB, PHOSPHO2,
HYLS1, NAA50, TRMT61B, ZNF45, YRDC, AC002985.3, LYLDT1, RP5-874C20.8, MPO, APOBEC3H, RP11-169K16.8, RP3-369A17.6, RP11-1365D11.1, MSANTD3-TMEFF1, C6orf118, AC002310.11, UBE2F, WFDC9, CTD-2026G22.1, RNF183, MAEL, VRK1, SDCBP, TBATA, ARPC4-TTLL3,
SPEM1, PYDC1, RPL28, VASP, EPX, TCN1, TRAIP, ATG4A, VBP1, MROH2B, PCGF1, BCCIP, ZNF576, SELENOS, C8G, DYRK4, MTCL3, FDXACB1, RBM11, GMDS, RASAL1, NSMCE2, KRT17P5, VCP, MRPL39,
TRIT1, ZNF502, PLRG1, CCDC62, TSKS, RPS16, CTD-2583A14.10, SAE1, SPAG7, BUD31, RHOC, CPSF4L, UTP15, TFB2M, OGFOD1, TG, DDX47, AIRIM, GAL3ST1, SLC25A32, ART5, DHRS13, ZIM2, PSME1, INMT-MINDY4,
PAK1IP1, MRPS10, NSL1, INTS9, PKIA, ABCB7, ZSCAN20, ALKBH3, UQCRC1, CSTF2, ABLIM2, LRRC56, GABRD, GYPA, NLRP6, INTS14, ZNF530, CCDC167, WDR83, TRAF3IP2, AIMP1, UBLCP1, ZNF569, RBAK-RBAKDN, PKIG,
SH2D2A, USP39, CDK20, CATSPER2P1, SLC35D2, QNG1, MTMR14, OIP5, TRPC3, LAMTOR2, FCN3, CFAP57, PRMT1, SUGCT, LRIF1, AC074141.1, CFAP20DC, AQP7P3, DCPS, YBX3, CEACAM5, HAUS8, SLC25A3, MAT2B, PARN,
KDM1B, VWA2, PIWIL4, RBM34, ZFP37, GFRA3, ZNF461, ZNF221, LARS1, METAP1, FAM114A2, ETV7, SPMIP6, CDKN3, CXCL13, AIRE, IPPK, MAGOH, ZFP1, EIF2B3, NUP88, TMED1, RP11-343C2.11, AP1S1, SWSAP1,
RFXANK, FUBP3, RSPO2, TEX264, PCSK4, ZNF18, BLOC1S2, IFT46, TLE6, S100A2, ZNF852, KRT77, SEC23B, ATP5MF-PTCD1, LY75-CD302, IMPACT, KEAP1, PEX11G, UMAD1, HELQ, PTPN5, TOE1, CCNP, SAMM50, SLC25A12,
HHAT, IFT74, PSMC3IP, FIP1L1, ZNF823, APOC3, ZNF227, EIF1, DNAJA2, PRCC, ZSWIM5, SEC23A, ADAMDEC1, AC008074.1, SH2D4B, NIF3L1, HROB, LEMD3, RMC1, FASTKD1, ADM, TTLL11, TMEM87A, SRPK1, THOC6,
ALDH3A1, GART, PLEKHA4, CLNS1A, PSME3, SLC8A3, AP3B1, MAPKAPK2, CFAP61, SYS1-DBNDD2, ZNF420, ZNF2, DCAF6, TOP1MT, ZNF764, CABYR, TMIGD3, ST3GAL4, PPP1R8, PPP1R3F, SMIM5, GTF2H3, COP1, WASHC3, GET3,
GORASP2, C2orf72, EXOSC5, TMEM39B, TATDN3, MAK16, PDRG1, POT1, CFAP65, C1orf50, THUMPD2, PRPSAP2, COX7A2, MUL1, DDRGK1, RAP1GDS1, SLC4A1AP, PAFAH2, NSF, EIPR1, IGLV8-61, KLHL12, MACO1, ARHGEF19, BBS4
